CEP72
Homo sapiens, Harmonizome dataset Pathway Commons Protein-Protein Interactions

centrosomal protein 72kDa. The product of this gene is a member of the leucine-rich-repeat (LRR) superfamily of proteins. The protein is localized to the centrosome, a non-membraneous organelle that functions as the major microtubule-organizing center in animal cells. [provided by RefSeq, Jul 2008] (NCBI Entrez Gene Database, 55722)

Link: http://www.ncbi.nlm.nih.gov/gene/55722
Set type: interacting protein
Association: protein-protein associations from low-throughput or high-throughput protein-protein interaction data
Measurement: association by data aggregation

Genes (141):
ADGRG4 AJUBA ALG13 ALMS1 AMER1 AMOT AMOTL1 AMOTL2 ANAPC1 ANAPC5 APC ATXN7 AURKA BAG2 BAG5 CCDC138 CCDC77 CCDC85C CCDC88C CCP110 CDK11A CDK11B CEP192 CEP295 CEP85
CEP89 CGN CNTROB CPAP CPEB4 CPVL CSPP1 CTNNB1 CYLD DDB1 ECPAS EIF4ENIF1 ENTR1 ERC1 FUBP3 GIGYF1 GLMN GRIP1 HDAC6 HELZ HSPA1B IGF2BP2 IGHM JCAD KIAA0408
KIAA0753 KIAA1549 KIAA1671 KIF7 KIFBP KIRREL1 LATS2 LIMD1 LIN7C LNX1 LRRK2 LZTS2 MAGI1 MCM10 MIA3 MIPOL1 MOB1A MPDZ MPHOSPH9 NCKAP5L NIN NINL NME7 NOTCH1 NOTCH2
NRF1 NUP160 NYNRIN OFD1 PAK4 PALS1 PARD3 PATJ PCLO PCM1 PDZD11 PHLDB2 PIBF1 PKP4 PLEKHA1 PLEKHA5 PLEKHA7 PLEKHG1 PPFIA1 PPFIBP1 PPP1R13B PTPN13 PTPN14 PUM1 RADIL
RASAL2 RAVER1 RBM15 SAV1 SEC16A SIPA1L1 SIPA1L2 SIPA1L3 SLC4A10 SNTB1 SNTB2 SORBS1 SPATA2 SPICE1 SSX2IP STK3 STK4 STXBP4 TANC2 TBC1D4 TBK1 TBKBP1 TCHP TJP1 TJP2
TNRC6A TNRC6B TP53BP2 TRAP1 TRIM27 TRIM37 TUBA1C TUBG1 TUBGCP2 UBC UBD UNK USP54 UTRN ZBTB16 ZNF417
